# Pseudoainhum

Organism: Homo sapiens
Source: Enrichr library Rare Diseases AutoRIF ARCHS4 Predictions
Set type: genes associated with a disease
Resource: https://amp.pharm.mssm.edu/geneshot/

Genes (200):
SLURP1, SACK1B, NCCRP1, C1orf116, A2ML1, IVL, LCE3E, DEFB4A, SPRR1B, CERS3, KRTDAP, EHF, RHCG, CBLC, ANXA8L1, CLDN1, CRYBG1, GJB3, POF1B, KRT75, CNFN, COL17A1, SDC1, WFDC5, LCE1E,
LCE1C, IFFO2, KLK8, DSC3, RP1-20N18.10, CLTB, HR, LGALS7B, KLK5, KRT17, PNLIPRP3, GPR87, KRT6B, CTC-518B2.8, ANXA8, SPRR2A, SERPINB13, TGM1, ITGB6, LCE1B, PGLYRP4, CPA4, ZNF750, ANKRD22, IRF6,
KRT14, CARD18, KPLCE, PI3, NDRG1, GLTP, S100A7A, CDH3, KRT6C, NIPAL4, GSDMA, ITPKC, SULT2B1, SERPINB4, FLG2, GJB5, PSAPL1, KLF5, SCEL, KLK10, PGLYRP3, CRYBG2, KLK13, LORICRIN, JUP,
SERPINB5, TGM3, PKP3, SERPINA12, LY6G6C, SFN, LY6D, DSG3, TP63, ADGRF4, TRIM29, IL37, CAPNS2, DSP, PLA2G2F, LGALS7, DMKN, KRT17P2, DEFB4B, SPRR2B, KRT6A, FAM25A, GJB4, XKRX, CRCT1,
KRT77, DSC2, WFDC12, TMBIM1, CASP14, FAT2, KLK7, KRT10, IL20RB, LCE2D, TNS4, LCE3D, SERPINB7, PPARD, CDSN, CLCA2, ALOX12B, FERMT1, KCTD11, KRT16, IL36G, FGFBP1, LAMC2, CWH43, EVPL,
TMPRSS11D, PLA2G4F, SACK1G, BNC1, CALML5, ALS2CL, LCE2C, SPRR2D, RDH12, SQOR, AHNAK2, LIPM, CALML3, S100A7, LIMK2, KRT78, DSG1, SPRR2F, KRT5, SPINK5, CSTA, LCE6A, LAMB3, DUSP7, PERP,
TMEM79, KPRP, AQP3, DSC1, LYPD3, IL36RN, SPRR2E, RNASE7, ALOXE3, PLCH2, SDR9C7, KRT2, SERINC2, FLG, SERPINB12, LCE2B, PPL, BPIFC, TACSTD2, IGFL3, SPRR2G, ITGA6, LCE2A, SLC10A6, RNF39,
KRT16P3, DUOXA1, PTHLH, LCE1A, LAMA3, GJB6, GRHL3, ABCA12, S100A14, SACK1C, HAS3, MMP10, PLA2G4E, KRT1, FOXN1, LAD1, SBSN, S100A11, NECTIN1, MICALL1, ASPRV1, GJB2, SPRR1A, LCE1F, PKP1
